Organism: Homo sapiens
Source: ChEA3 tissue library, all tissues
Content: genes co-expressed with the factor in samples of this tissue

Co-expressed genes (300):
C2orf80 ZEB2P1 RP11-377D9.1 RP11-397G5.2 CDCA4 GS1-257G1.1 ZDHHC14 NDUFB4P12 FOXK2 SNRNP70 RPL23AP17 AC002310.17 IL23A AC093107.7 LZTS2 AC090602.2 RP3-369A17.6 GTF2H5 DCTPP1 ZNF740 RP11-51F16.8 RP11-333A23.2 FAM78A YJU2B RPL37AP1
ABCC2 AC008264.4 RP11-428J1.2 RPL15P2 FRG1GP RPS28 C21orf58 SLC29A4 STRADA NOMO1 RP11-313E4.1 PRRC2A CHIC1 RP11-2C24.9 DDTL LCN10 TAOK2 ATXN2L AKT1 INTS1 U2AF2 SH3BP1 PEBP1 MED15 PIEZO1
NOMO3 ARFGAP1 SCRIB NMRAL1 NOP9 ANKRD52 ACIN1 SRCAP MAZ INPPL1 MOGS NACC1 BAG6 GANAB SMG5 ZC3H7B PLCG1 RP1-95L4.3 TMEM259 KHSRP UPF1 HNRNPA1P33 EIF4G1 PCNX3 ERF
FBXL19 CLUH NXPE3 HNRNPUL1 ANAPC2 RPL3P9 TBC1D5 CENPB SCAF1 PYCR2 SLC39A7 PTPA GTF3C1 FUS GCN1 SBF1 RP11-958N24.1 SMARCD2 APH1A ATN1 MTA1 BCL9L KDM5C PRR12 RP11-229A12.2
RPL19P21 CIC RUSF1 EEF2 AL592183.1 PRKCSH TNRC18 TRIM28 PTBP1 SETD1A CCAR2 LRP5 PRPF19 SMPD4 SEPTIN9 RAI1 NOMO2 RPS29 UBA1 SUPT6H AP3D1 SYVN1 CARM1 SLC2A4RG MYBBP1A
SLC4A2 TKFC ATXN7L3 PRRC2B HCFC1 CSNK1D VARS1 SRRM2 DVL3 POM121 HDLBP PKD1P1 TBC1D9B NUP210 CHERP RPL22 MINK1 SLC12A4 SPINDOC ZNF768 RNF40 SH3GLB2 TRAF7 STRN4 HNRNPL
FUT6 TNPO2 PRPF8 SEC16A ZNF598 EIF3B NCOR2 HDGF MCM9 CPSF1 PIK3R2 FKBP10 LMNB2 LAMA5 SYMPK BTBD2 EPHB4 CDC42BPB NFE2L1 ILF3 SEC61A1 MTSS2 DUS1L GBGT1 AKT1S1
TM9SF4 PPP6R1 CNOT3 OBSL1 NUMA1 CERS2 NEURL4 RRBP1 BLTP2 DUSP9 RAVER1 VAV2 LARGE1 PKN1 IPO4 PCYT2 UBTF WWP2 NELFB RAB35 SREBF2 RPL23AP42 CLPTM1 P4HB NDST1
SDF4 TAF1C REXO1 RTEL1 SKIC2 PLXNB2 EIF3C REPIN1 KAT2A SF1 ASXL1 DHX37 HIRA LENG8 IRAK1 ZNF737 CC2D1A GNB2 LSS HNRNPUL2 SENP3 SLC26A1 RP11-157F20.1 SNRNP200 CHPF
LONP1 COL18A1 DIDO1 SF3A2 PSMD3 TMEM63B DAG1 AHSG WDR6 CEP170B ZBTB12 CHD3 PBX2 TRRAP SGSM2 ACTN4 SSH3 SKI BCAR1 EIF4H SLC25A10 PHRF1 PTPN23 MAN1B1 DHRS7
KMT2B KLC2 SART1 FAM168B CPSF7 CNOT12 INCENP FBRS USP5 DHX38 CAD SUPT5H RANGAP1 GIPC1 E2F1 RP11-621K7.1 CDK16 SACK1H NDOR1 ZNF865 LRRC59 BCAM ATAD3A SRRT DCAF15
HS6ST1 DVL1 DDX54 MLLT1 ACAP3 EEF1A2 LSM14B MGAT4B B4GALT2 RPL14 PLEKHG5 FGFR4 SIN3B ABL1 GATAD2A IGHV3-73 ATP8B5P CUL7 USF2 FBXL6 MBTPS1 XAB2 PRPF6 RPL28 BICDL2

Transcription factor: ZNF512B (zinc finger protein 512B)
